PMC11023972__F2
Homo sapiens, Harmonizome dataset PFOCR Pathway Figure Associations 2024

DDR components regulate IFNs signaling pathways (Pathway Figure Optical Character Recognition, )

Study: PMC11023972
Link: https://pfocr.wikipathways.org/figures/PMC11023972__F2.html
Set type: pathway
Association: protein-pathway associations extracted from figures in published literature
Measurement: association by literature curation

Genes (15):
ATM ATR BLM BRCA1 BRCA2 BRD4 CGAS FANCD2 IFI16 IRF3 MUS81 POLQ RAD51 TBK1 TREX1
